Organism: Homo sapiens
Source: Enrichr library Rummagene signatures
Set type: gene sets mined from supplementary tables of open-access papers
Resource: https://rummagene.com/

Labelled down (955):
ABCD1, ABHD11, ABHD15, ABLIM2, ABRAXAS1, ABTB2, ABTB3, ACAD11, ACOT11, ACTA2, ACTR2, ADAMTS1, ADAMTS13, ADAMTSL4, ADAP1, ADCK1, ADGRG2, ADGRL1, ADGRL3, ADI1, ADORA2A, ADPGK, ADPRHL1, ADRA1B, ADSS1,
AGAP3, AGPAT2, AGTRAP, AHNAK, AIF1L, AIFM2, AK8, ALDH1B1, ALDH1L2, ALDOA, ALG10, ALG10B, ALG12, ALG3, ALKBH2, ALYREF, AMACR, ANXA11, AOPEP, AP1S2, AP3M1, AP5S1, APCDD1, APLN, APTX,
ARF3, ARHGEF6, ARID5A, ARMC2, ARRB1, AS3MT, ASAH1, ASB13, ASF1B, ASNS, ASRGL1, ASTN2, ATF5, ATF7, ATG10, ATOH8, ATP12A, ATP2C1, ATP5MC1, ATP6V0E2, ATP6V1E2, AVEN, B3GAT3, B4GALNT1, B9D1,
BACE1, BAG2, BARX2, BAX, BCAP29, BCCIP, BCDIN3D, BCL2L13, BCS1L, BFSP1, BHLHE41, BIN1, BIN3, BOC, BOLA2, BOLA2B, BORCS5, BORCS8, BORCS8-MEF2B, BRD3OS, BSCL2, BZW2, CA12, CA2, CABLES1,
CACFD1, CADPS2, CALML4, CAMK2G, CAPN5, CAPNS1, CBARP, CBR3, CBS, CBX6, CCDC106, CCDC122, CCDC167, CCDC177, CCDC3, CCDC32, CCDC69, CCDC71, CCDC8, CCDC85B, CCDC86, CCDC92, CCDC97, CCM2, CCNG1,
CCNH, CD276, CD320, CDC25B, CDC42EP2, CDH23, CDH4, CDIP1, CDK20, CDK5RAP1, CDKL1, CDKN3, CEBPB, CENPB, CENPM, CENPS, CENPS-CORT, CFAP300, CHAC1, CHCHD10, CHCHD4, CHMP2A, CHMP6, CHRNA5, CHST14,
CHST7, CISD3, CITED1, CLBA1, CLN5, CLYBL, CMBL, CMTM7, CNNM2, CNTFR, COA4, COCH, COL13A1, COL26A1, COL2A1, COL4A5, COL9A3, COLEC12, COMMD1, COMMD3, COMMD9, COMT, CPLANE2, CPT1C, CREG1,
CRLF1, CRYL1, CSF1, CTBP2, CTNNBIP1, CTNS, CTSB, CTSO, CTU1, CTXN1, CUX1, CXCL12, CXXC5, CYB561A3, CYB561D2, CYB5D2, CYB5R5, CYP26B1, CYP2E1, CYREN, CYSRT1, DCPS, DCTPP1, DDX28, DECR2,
DEF8, DEPP1, DEPTOR, DESI1, DET1, DFFA, DHFR, DHFR2, DHRS4, DHRS4L1, DHRS4L2, DHX33, DIAPH1, DIXDC1, DLL3, DLST, DLX1, DLX3, DLX4, DMAC2L, DNAI4, DNLZ, DNPH1, DOCK4, DOHH,
DOK1, DOLK, DPP3, DRC8, DRC9, DTD2, DTYMK, DUSP18, DUSP3, DUSP4, DYNC2LI1, E2F3, EARS2, EBF2, EBP, ECE2, ECHDC1, EDEM2, EEF2KMT, EFCAB11, EFHC1, EFHD2, EFNA3, EFNB3, EGLN3,
EHD3, EIF1AX, EIF1AY, EIF3B, EIF4EBP1, EIF4EBP3, EIF5A, EIF5AL1, ELFN1, ELK3, ELOC, ELOVL6, ELP6, EMB, EMC6, EME2, EMILIN2, EMILIN3, ENDOD1, ENHO, ENO4, ENPP2, ENSA, ENTREP3, EOLA1,
EOLA2, EPHA8, EPN1, ERAP1, ESRRA, ETFB, ETV4, ETV5, ETV6, EXD2, EXO1, EXOSC3, EXTL2, EYA4, FAAP100, FADD, FAM110A, FAM131A, FAM131C, FAM20C, FAM241B, FAM43B, FAM53A, FAM78A, FAM81A,
FAM86B1, FAM86B2, FAM89B, FAR2, FBXL17, FBXO17, FBXO22, FBXO44, FCRLB, FGF11, FGF18, FGFR1, FIBCD1, FKBP5, FLI1, FLYWCH1, FLYWCH2, FOXA2, FOXD2, FOXF1, FOXO4, FOXQ1, FRAT1, FUOM, FUS,
FXYD6, FXYD6P3, FZD9, GALNT16, GAREM2, GATA2, GATC, GATD3, GBA1, GBGT1, GBX2, GCAT, GCLM, GDF11, GDPGP1, GEM, GEMIN7, GEMIN8, GFM2, GINS2, GINS4, GLA, GLMP, GLRX, GM2A,
GMPR, GNB1L, GNG7, GPATCH4, GPC5, GPN2, GPR137B, GPR146, GPR153, GPR160, GPR162, GPR176, GPRC5B, GPX3, GSN, GSTCD, GSTZ1, GTPBP3, GUCY1A1, GYPC, H1-10, H2AX, HAND1, HAPLN2, HAX1,
HES6, HEY2, HIBADH, HIBCH, HMGCL, HMOX1, HNRNPA3, HNRNPAB, HOMER3, HOMEZ, HOXA13, HOXB13, HOXB6, HOXB9, HOXC5, HOXC8, HPCAL1, HPS6, HS1BP3, HS3ST3A1, HSD17B6, HSPA12A, HSPB8, HTRA3, IARS1,
ID1, ID4, IDH2, IFNAR2, IFT27, IGF2BP2, IGFBP5, IGFLR1, IL15RA, IL17RC, INHBB, IQCK, IQSEC2, IRAK1BP1, ISG20L2, ITGA1, ITPK1, JMJD4, JPT1, KCNAB2, KCNC4, KCNG1, KCNJ4, KCTD1, KCTD12,
KCTD17, KDELR3, KDM1B, KICS2, KIF17, KLF14, KLF15, KLHDC9, KLHL22, KLHL27, KLRG1, KLRG2, KPNB1, KRIT1, KYAT3, LACTB2, LAMA1, LAMB1, LAMTOR1, LAYN, LBX1, LDAH, LDB1, LDHC, LENG9,
LGR5, LHPP, LIMD2, LIMK1, LIN7B, LNP1, LONRF3, LOXL1, LRP10, LRR1, LRRC20, LRRC34, LRRC4, LRRC61, LRRN2, LRTOMT, LSM14A, LY6E, LYRM1, LZTFL1, MAFA, MAGIX, MAMSTR, MANBAL, MAP1A,
MARCKSL1, MARS2, MARVELD1, MAVS, MBLAC1, MCM8, MCRIP1, MEAK7, MED20, MED22, MED28, MED29, MEF2B, MEF2C, MEIS3, MEIS3P1, MEIS3P2, MESP2, METRN, METTL1, METTL13, METTL23, MEX3D, MFAP2, MFSD11,
MFSD12, MGAT1, MIEN1, MIMS2, MINDY1, MKX, MMAB, MMACHC, MMP15, MMP17, MMP2, MNMIP1, MOCS1, MOXD1, MRI1, MRPL43, MRPL52, MRPL55, MRPS12, MRPS25, MRRF, MSANTD2, MTERF2, MTFP1, MTFR1,
MTHFSD, MTR, MTSS1, MXRA7, MYBBP1A, MYCL, MYCLP1, MYH14, MYO1D, NAA40, NAGPA, NCK2, NDNF, NDUFAF3, NEIL2, NEK11, NEMP2, NES, NEURL2, NFATC1, NHERF1, NHERF2, NID2, NIT1, NKAIN1,
NKIRAS2, NKX2-2, NKX2-3, NLRX1, NME5, NOG, NOL3, NOP9, NPHP1, NPL, NPTX2, NQO1, NR2C1, NREP, NRN1, NRSN2, NRTN, NRXN2, NUDT16, NUDT18, NUDT7, NUDT8, NUMBL, NUP62CL, NUPR1,
NXPH4, NXT1, OAF, OAZ3, ODAD2, OGG1, OIP5, OLIG2, OPA3, OPN3, ORAI1, ORC2, ORMDL2, OSCP1, OSGEPL1, OSR1, OTUD5, OXLD1, PAICS, PANK1, PANX2, PAOX, PAQR8, PCDH1, PCDH9,
PCDHGA11, PCDHGB5, PCK2, PCYT1B, PDE1B, PDE3B, PDE9A, PDGFB, PDK2, PDLIM2, PDX1, PDXP, PDZRN3, PECR, PEF1, PELI3, PEMT, PEX10, PEX19, PEX5, PFKM, PGAM5, PGF, PGGHG, PGLS,
PHOSPHO1, PHYH, PIERCE1, PIGF, PIGM, PIGN, PIGU, PIGV, PIGX, PIN1, PIR, PITPNC1, PKIA, PKIG, PLA2G7, PLAC1, PLAU, PLCB2, PLEKHB1, PLLP, PLOD2, PLPP7, PLPPR2, PNKD, PNMA8A,
PNPLA3, POFUT3, POLL, POLM, POLR1B, POLR3D, POU6F1, PPIC, PPP1R14C, PPP1R3F, PPP2R2C, PPWD1, PRAF2, PRDM16, PRDX2, PRIMA1, PRKAR1B, PRMT6, PRPS1, PRRX2, PRSS12, PRXL2B, PSAT1, PSENEN, PSKH1,
PSMD1, PTER, PTGES2, PTGR2, PTGR3, PTP4A3, PUS1, PVR, PYCR3, QPRT, QRFPR, RABL2A, RABL2B, RABL6, RAD51D, RAMP1, RANBP1, RARA, RARG, RASL11A, RBM19, RBP4, RCAN2, RCC2, REEP6,
REPIN1, REX1BD, RFLNB, RFTN1, RGP1, RGS16, RGS20, RGS3, RHBDD2, RHBDL3, RILP, RITA1, RNASEK, RNF122, RNF135, RNF26, RNF41, RNFT2, ROPN1L, RPE, RPEL1, RPGRIP1L, RPL39L, RPP40, RPS26,
RPS26P11, RPS6KL1, RPUSD1, RRP36, RRS1, RTL8A, RTL8B, RTL8C, RTN1, RWDD2B, S100A4, SALL2, SAPCD2, SCLY, SCRN3, SCUBE1, SDHC, SEC22B, SEC31A, SELENOO, SEMA6A, SENP3, SERPINE2, SERTAD1, SETD6,
SH2B1, SH3RF3, SHF, SHISA3, SHLD1, SHMT1, SIGMAR1, SIL1, SIRT2, SIRT6, SLC10A4, SLC16A13, SLC16A2, SLC16A9, SLC19A1, SLC1A1, SLC1A3, SLC1A5, SLC25A10, SLC25A22, SLC25A43, SLC25A45, SLC29A4, SLC2A12, SLC2A6,
SLC30A6, SLC35A4, SLC35B2, SLC35E4, SLC38A10, SLC38A6, SLC39A1, SLC43A2, SLC47A1, SLC47A2, SLC50A1, SLC6A9, SLC7A11, SLC7A8, SLIT2, SMIM12, SMIM29, SMOC1, SMPD2, SMTNL2, SMUG1, SNAI1, SNAPC3, SNRNP27, SNX33,
SOBP, SOD3, SORD, SPATA2L, SPATA33, SPC24, SPG21, SPHK1, SPRY4, SPRYD4, SPSB2, SPSB4, SRD5A3, SRSF9, SSTR5, ST3GAL3, ST6GALNAC3, STEAP3, STOX1, STX17, SUGCT, SUMF2, SUOX, SUSD3, SUSD5,
SYNDIG1, SYNGR1, SYT17, TAX1BP3, TBC1D7, TBX3, TCEANC2, TCF3, TCTA, TESC, TESMIN, TEX19, THBS4, THEM6, THRA, THTPA, TIGD5, TIMCC, TIMM10, TIMM29, TIMM8A, TINCR, TIRAP, TJAP1, TLCD1,
TM9SF1, TMEM106C, TMEM130, TMEM132A, TMEM138, TMEM150A, TMEM17, TMEM171, TMEM177, TMEM214, TMEM218, TMEM222, TMEM223, TMEM230, TMEM231, TMEM234, TMEM250, TMEM256, TMEM266, TMEM37, TMEM51, TMEM53, TMEM65, TMEM86A, TMEM8B,
TMEM97, TMEM98, TNFSF9, TOMM22, TOMT, TOX2, TP53, TP53I11, TPGS1, TPGS2, TPMT, TRAPPC5, TRIB1, TRIB2, TRIB3, TRIM32, TRMT61A, TRNP1, TROAP, TSACC, TSEN15, TSLIG3B, TSPAN11, TSPAN18, TSPAN31,
TSPAN9, TST, TTLL1, TTYH2, TUBA4A, TUBB2B, TUBGCP4, TWIST2, TYSND1, TYW2, UBE2H, UBE2S, UGT3A1, UGT3A2, UNC5A, URM1, UROS, USB1, USF1, USH1C, VAC14, VASH1, VAX1, VAX2, VDAC1,
VDAC2, VEGFA, VMP1, VPS25, VSTM4, VWA1, WARS1, WDR73, WIPF1, WNT10B, WT1, XXYLT1, ZC3H10, ZDHHC14, ZDHHC24, ZDHHC3, ZNF324, ZNF324B, ZNF354A, ZNF358, ZNF48, ZNF524, ZNF536, ZNF691, ZNF76,
ZNF784, ZNHIT2, ZNRD2, ZP3, ZSCAN2

Gene list: PMC4288173-supp Gku1278 nar-02107-v-2014-File010.xlsx-Down-Regulated Genes-Total
Study: PMC4288173
